Organism: Homo sapiens
Source: Rat Genome Database disease ontology annotations
Evidence codes: EXP inferred from experiment; IAGP association of genotype and phenotype

Genes annotated directly (2):
- CACNA1A (calcium voltage-gated channel subunit alpha1 A): EXP from CTD PMID:11985388; IAGP from ClinVar; IAGP from OMIM; 15 more
- WDR45 (WD repeat domain 45): IAGP from ClinVar PMID:25741868

Disease: familial hemiplegic migraine 1
A familial hemiplegic migraine that is commonly associated with cerebellar degeneration and has material basis in heterozygous mutation in CACNA1A on 19p13.
Identifier: DOID:0111181
Synonyms: familial hemiplegic migraine 1 with progressive cerebellar ataxia; familial hemiplegic migraine1 with progressive cerebellar ataxia; Familial Hemiplegic Migraine, Type 1; FHM; FHM1; MHP1
Parent terms: is a cerebellar ataxia; is a familial hemiplegic migraine
